Organism: Homo sapiens
Source: Harmonizome dataset GeneSigDB Published Gene Signatures
Set type: PubMedID
Association: gene-PubMedID associations by PubMedID of publication reporting gene signature
Measurement: association by data aggregation

Genes (7):
CALM1, EIF5, NSD2, PHOX2B, RHOH, TMED10, ZFP36L1

Gene set: 15355895-Table1
Study: PMID:15355895
Link: http://genesigdb.org/genesigdb/signaturedetail.jsp?signatureId=15355895-Table1
